Organism: Rattus norvegicus
Source: Rat Genome Database, Mammalian Phenotype annotations

Genes whose perturbation gives this phenotype (1):
- Themis (thymocyte selection associated): PMID:22275874

Phenotype: abnormal duodenum morphology
any structural anomaly of the first division of the small intestine that extends from the pyloris to the junction with the jejunum
Identifier: MP:0003271
Parent terms: is a abnormal small intestine morphology
